# calcium activated cation channel activity

Organism: Homo sapiens
Source: Harmonizome dataset GO Molecular Function Annotations 2023
Set type: molecular function
Association: gene-molecular function associations from curated gene annotations
Measurement: association by literature curation

Catalysis of the calcium concentration-regulatable energy-independent passage of cations across a lipid bilayer down a concentration gradient. (Gene Ontology, GO_0005227)

Genes (19):
ANO1, ANO10, ANO6, CALHM1, CCT8L2, KCNMA1, KCNMB1, KCNMB2, KCNMB3, KCNMB4, KCNN1, KCNN2, KCNN4, PKD2L1, TMEM63A, TMEM63B, TMEM63C, TRPM4, TRPM5

Link: http://amigo.geneontology.org/amigo/term/GO:0005227
